autosomal recessive intellectual developmental disorder 65
Rattus norvegicus, Alliance of Genome Resources disease annotations

An autosomal recessive intellectual developmental disorder that has material basis in homozygous or compound heterozygous mutation in the KDM5B gene on chromosome 1q32.

Identifier: DOID:0081226
Synonyms: INTELLECTUAL DISABILITY, AUTOSOMAL RECESSIVE 65; KDM5B-related condition; KDM5B-RELATED DISORDERS; Mental Retardation, Autosomal Recessive 65; MRT65
Parent terms: is a autosomal recessive intellectual developmental disorder
Evidence codes: IEA electronic annotation

Associated genes (1):
- Kdm5b (lysine demethylase 5B): implicated via orthology, IEA based on KDM5B (Hsa)
